membrane bending
Macaca mulatta, Gene Ontology annotations

A membrane organization process resulting in the bending of a membrane.

Identifier: GO:0097753
Parent terms: is a membrane organization
Aspect: biological process
Evidence codes: IBA biological aspect of ancestor; IEA electronic annotation

Genes annotated directly (3):
- ICA1 (islet cell autoantigen 1): involved in, IBA
- ICA1L (islet cell autoantigen 1 like): involved in, IBA
- PICALM (phosphatidylinositol binding clathrin assembly protein): involved in, IEA
